Gene list: cobalamin transport
Species: Homo sapiens
Database: Harmonizome dataset GO Biological Process Annotations 2023
Description: The directed movement of cobalamin (vitamin B12), a water-soluble vitamin characterized by possession of a corrin nucleus containing a cobalt atom, into, out of or within a cell, or between cells, by means of some agent such as a transporter or pore. (Gene Ontology, GO_0015889)
Link: http://amigo.geneontology.org/amigo/term/GO_0015889
Set type: biological process
Association: gene-biological process associations from curated gene annotations
Measurement: association by literature curation

Genes (9):
TCN1 LRP2 ABCD1 CBLIF CD320 TCN2 CUBN ABCC1 ABCD4
